# bronchiolitis obliterans

Organism: Xenopus laevis
Source: Alliance of Genome Resources disease annotations
Evidence codes: IEA electronic annotation

A obstructive lung disease involving obstruction of the bronchioles due to inflammation and fibrosis which occurs as a complication of various lung conditions or physiological insults.

Associated genes (12):
- cxcl10.L (C-X-C motif chemokine ligand 10 L homeolog): marker via orthology, IEA based on CXCL10 (Hsa)
- edn1.L (endothelin 1 L homeolog): implicated via orthology, IEA based on EDN1 (Hsa)
- edn1.S (endothelin 1 S homeolog): implicated via orthology, IEA based on EDN1 (Hsa)
- tlr9.L (toll like receptor 9 L homeolog): implicated via orthology, IEA based on TLR9 (Hsa)
- cxcl10.S (C-X-C motif chemokine ligand 10 S homeolog): marker via orthology, IEA based on CXCL10 (Hsa)
- mmp9.2.S (matrix metallopeptidase 9 gene 2 S homeolog): marker via orthology, IEA based on MMP9 (Hsa)
- nos2.L (nitric oxide synthase 2 L homeolog): marker via orthology, IEA based on NOS2 (Hsa)
- mmp9.2.L (matrix metallopeptidase 9 gene 2 L homeolog): marker via orthology, IEA based on MMP9 (Hsa)
- mbl2.L (mannose binding lectin 2 L homeolog): implicated via orthology, IEA based on MBL2 (Hsa)
- nos2.S (nitric oxide synthase 2 S homeolog): marker via orthology, IEA based on NOS2 (Hsa)
- cxcl9.S (C-X-C motif chemokine ligand 9 S homeolog): marker via orthology, IEA based on CXCL9 (Hsa)
- mmp9.S (matrix metallopeptidase 9 gene 1 S homeolog): marker via orthology, IEA based on MMP9 (Hsa)

Further genes annotated to more specific terms (2):
- tnfrsf1a.L (TNF receptor superfamily member 1A L homeolog)
- tnfrsf1a.S (TNF receptor superfamily member 1A S homeolog)

Identifier: DOID:2799
Synonyms: bronchiolitis exudativa; bronchiolitis fibrosa obliterans; Constrictive Bronchiolitides; Constrictive Bronchiolitis; Exudative Bronchiolitides; Exudative Bronchiolitis
Parent terms: is a bronchiolitis; is a interstitial lung disease
Child terms with annotated genes: Organizing Pneumonia (2)
